Organism: Homo sapiens
Source: ChEA3 tissue library, ovary
Content: genes co-expressed with the factor in samples of this tissue

Co-expressed genes (300):
MRPS17P1, SCD5, GYG2P1, FAM221A, ZNF726, TCTN1, ZBTB8B, ZNF471, TRMT9B, RP11-169L17.3, TRIM72, TMEM45A, NANOG, ATAD3C, SHOX, FTO, MDM4, BTBD7P1, PGBD4, TMEM212, GFI1B, C2orf92, KLRD1, SLC35E3, ACTR3C,
SEPTIN7P2, ZNF101, MORC4, ZNF397, SSTR2, CA5A, MTRFR, CCDC125, RILPL2, GDPGP1, GOLGA6L1, BTBD19, SULT1B1, CYP3A5, CCDC122, KPNA5, CRYBB2P1, ZNF483, NDUFV3, CACNA1A, TMEM192, C4orf36, KLLN, WWOX, ASPA,
ZPR1, ZNF969P, ADAMTSL3, CFAP54, AC019109.1, ORC4, PLA2G4D, RP11-286N22.8, RP11-153M7.3, AZU1, CSNK1E, CYSLTR1, ZNF556, ZC3H11D, RND1, DPPA4, ZC3H8, ZNF587, FBXO36, ZNF844, P2RX5-TAX1BP3, GP6, RPP14, CFAP97D1, KCNB1,
SHROOM4, CHGB, KCTD19, LRRC57, ZNF527, SPACA9, CCDC90B, SLC52A1, WHAMMP3, GABPB2, ZNF766, ZNF793, SH2D3A, TBC1D8B, KCNJ15, RP11-566K19.12, GPR82, ZNF605, FSIP2, RPS6KA5, MORN3, LRRC69, RPS6KL1, PEAK1, ZNF445,
MARVELD2, CSMD2, HNRNPA1P54, NEGR1, RP11-307A17.2, ST8SIA1, DDX25, USHBP1, GTF2IP7, ZBTB8A, SFXN2, WDPCP, ABCC9, CYP3A43, NEDD4, TSPAN10, TANGO2, BCL2L14, PLEKHA3, TRIM22, PCDHA4, BORCS8, SLC71A3P, EFCAB11, GSG1,
FAM241A, SIGLEC10, PCSK7, ZNF490, ZNF829, MPV17L, AL645728.1, SPRYD4, DMC1, SAG, SHE, LST1, ZNF554, ADGRD2, FRK, TBCK, ZSCAN12, PNPLA1, SLC2A5, CROCCP3, CSTL1, GNRHR2, AL354828.1, ALG11, AC111200.2,
AP006285.1, AP006285.2, RHD, NPFFR1, ASTN2, ZNF26, CDH7, CFAP92, SLC38A6, PCDHGA6, ODF2L, GAPDHP62, ZNF273, RBFOX3, BDKRB2, ZNF66, ZNF225, NWD1, TSLIG3C, LTBP2, CEP76, PLA2G4C, PPP4R3C, RP11-172F4.2, UBE2Q2P2,
GPM6A, PCDHGA8, TOGARAM2, AC156455.2, DPY19L2P2, CDKL5, TLCD3B, RP11-228M15.1, CCL16, USP33, RPAP2, MLLT3, ZFP82, RP11-44M6.3, RPS6P20, RIPPLY3, CLN5, MIPOL1, CASP8, STARD8, ZNF8, PSG2, STON1-GTF2A1L, ZNF788P, FAM228B,
DLEU7, CEACAM22P, CEP350, HLA-V, ZXDC, CUL9, MTMR12, NOPCHAP1, PCDHB1, ZBTB25, TRAPPC2, AC074019.2, ADCY2, LDHAL6CP, CD33, GBP6, HMBOX1, AP4S1, CACNG8, ZNF302, RP6-159A1.2, DND1, METTL2B, KCNE4, RP11-252A24.2,
FITM2, ATP9B, TMEM182, POU2AF1, TAS2R30, HINFP, RPL32P3, SHISA9, DNAJC18, NCALD, KCNJ14, GPR155, LRMDA, HFE, RGMA, NME7, RASGEF1B, LRRC37A, AC012454.4, SLC14A2, GTF2IRD2, OSTCP8, RUNDC1, CFLAR, HLA-DQA1,
XXBAC-BPG181M17.5, RP1-102G20.2, CHST6, ZNF589, C17orf75, RP11-209M4.1, KCNJ3, GPANK1, GABRA1, CTB-159G17.3, NOS1AP, RP3-499B10.3, ACOT11, SLC24A4, ZNF382, OLA1P3, LAIR1, ATXN3, KCNK6, ANKS3, RASGRP3, RAB17, REXO1L1P, RP11-288H12.3, RASEF,
RAD51D, LSAMP, SLC4A1, HTN1, FGF13, HELB, PCDH11X, HYKK, HOOK3, GBP1P1, MEFV, RP13-347D8.7, CLN3, AC000367.1, RP3-425P12.4, RP11-74M13.4, CACNA1D, AP1M1, EIF3EP2, RP11-208P4.1, ADAM32, LRTOMT, ZNF284, XKR9, DASS-23B5.1

Transcription factor: ZNF713 (zinc finger protein 713)
